Organism: Rattus norvegicus
Source: Rat Genome Database, Mammalian Phenotype annotations

Genes whose perturbation gives this phenotype (2):
- Nek8 (NIMA-related kinase 8): PMID:22899815
- Tmem67 (transmembrane protein 67): PMID:19515853

Phenotype: increased kidney epithelial cell primary cilium length
increased length of the cilia on cells of the renal tubule or collecting duct
Identifier: MP:0020382
Synonyms: elongated kidney epithelial cell primary cilium length
Parent terms: is a abnormal kidney epithelial cell primary cilium morphology
